cullin family protein binding
Arabidopsis thaliana, Gene Ontology annotations

Binding to a member of the cullin family, hydrophobic proteins that act as scaffolds for ubiquitin ligases (E3).

Identifier: GO:0097602
Parent terms: is a protein binding
Aspect: molecular function
Evidence codes: IBA biological aspect of ancestor; IEA electronic annotation

Genes annotated directly (2):
- AT5G26640 (anaphase-promoting complex subunit 11 RING-H2 finger protein): enables, IEA; IBA
- APC11 (anaphase-promoting complex/cyclosome 11): enables, IEA; IBA

Genes annotated directly: enables, IBA (26):
- AAR3 (defective in cullin neddylation protein (DUF298))
- AT1G15860 (defective in cullin neddylation protein (DUF298))
- AT1G55830 (coiled-coil protein)
- AT3G12760 (defective in cullin neddylation protein)
- AT3G42830 (RING/U-box superfamily protein)
- AT5G42190 (E3 ubiquitin ligase SCF complex subunit SKP1/ASK1 family protein)
- MEO (E3 ubiquitin ligase SCF complex subunit SKP1/ASK1 family protein)
- RBX1 (RING-box 1)
- SK10 (SKP1-like 10)
- SK11 (SKP1-like 11)
- SK12 (SKP1-like 12)
- SK13
- SK14 (SKP1-like 14)
- SK15 (SKP1-like 15)
- SK16 (SKP1-like 16)
- SK18 (E3 ubiquitin ligase SCF complex subunit SKP1/ASK1 family protein)
- SK19 (SKP1-like 19)
- SK20 (SKP1-like 20)
- SK21 (SKP1-like 21)
- SK3 (SKP1-like 3)
- SK4 (SKP1-like 4)
- SK5 (SKP1-like 5)
- SK7 (SKP1-like 7)
- SK8 (SKP1-like 8)
- SK9 (SKP1-like 9)
- SKP1 (S phase kinase-associated protein 1)
